ZNF146 (Homo sapiens): relations recorded in curated interaction databases

ZNF146 interacts with ADAM7 (BioGRID) [PMID 33961781]; AMIGO1 (BioGRID) [PMID 33961781]; ANTXR1 (BioGRID) [PMID 26186194]; APEX1 (BioGRID) [PMID 34079125]; ARMC6 (IntAct/BioGRID) [PMID 28514442]; BRD1 (BioGRID) [PMID 31753913]; CCAR2 (BioGRID) [PMID 32152128]; CDK20 (BioGRID) [PMID 23602568]; CHD3 (BioGRID) [PMID 28977666]; CIB3 (IntAct/BioGRID) [PMID 32296183]; CLSTN1 (BioGRID) [PMID 33961781]; COL6A2 (BioGRID) [PMID 33961781]; CUL3 (BioGRID) [PMID 35563538]; DDR2 (IntAct/BioGRID) [PMID 35384245]; DNAJA4 (BioGRID) [PMID 24981860]; DOT1L (BioGRID) [PMID 35850772]; EDN3 (BioGRID) [PMID 33961781]; EMILIN1 (BioGRID) [PMID 33961781]; EPHB2 (IntAct/BioGRID) [PMID 35384245]; ERBB2 (IntAct/BioGRID) [PMID 35384245]; ESR1 (IntAct/BioGRID) [PMID 31527615]; ESR2 (BioGRID) [PMID 29509190]; ETV6 (IntAct/BioGRID) [PMID 35140242]; EZH2 (BioGRID) [PMID 27634302]; FGFR4 (IntAct/BioGRID) [PMID 35384245].
ZNF146 interacts with FST (BioGRID) [PMID 33961781]; H3-3A (BioGRID) [PMID 36089195]; H3-3B (BioGRID) [PMID 36089195]; H3C1 (IntAct/BioGRID) [PMID 29568061, 36089195]; H3C10 (IntAct/BioGRID) [PMID 29568061, 36089195]; H3C11 (IntAct/BioGRID) [PMID 29568061, 36089195]; H3C12 (IntAct/BioGRID) [PMID 29568061, 36089195]; H3C2 (IntAct/BioGRID) [PMID 29568061, 36089195]; H3C3 (IntAct/BioGRID) [PMID 29568061, 36089195]; H3C4 (IntAct/BioGRID) [PMID 29568061, 36089195]; H3C6 (IntAct/BioGRID) [PMID 29568061, 36089195]; H3C7 (IntAct/BioGRID) [PMID 29568061, 36089195]; H3C8 (IntAct/BioGRID) [PMID 29568061, 36089195]; H4C1 (BioGRID) [PMID 30804502]; H4C11 (BioGRID) [PMID 30804502]; H4C12 (BioGRID) [PMID 30804502]; H4C13 (BioGRID) [PMID 30804502]; H4C14 (BioGRID) [PMID 30804502]; H4C15 (BioGRID) [PMID 30804502]; H4C16 (BioGRID) [PMID 30804502]; H4C2 (BioGRID) [PMID 30804502]; H4C3 (BioGRID) [PMID 30804502]; H4C4 (BioGRID) [PMID 30804502]; H4C5 (BioGRID) [PMID 30804502]; H4C6 (BioGRID) [PMID 30804502].
ZNF146 interacts with H4C8 (BioGRID) [PMID 30804502]; H4C9 (BioGRID) [PMID 30804502]; HIPK4 (BioGRID) [PMID 23602568]; HNF4A (BIND) [PMID 14988562]; HNRNPH1 (BioGRID) [PMID 26760575]; IL12RB1 (BioGRID) [PMID 33961781]; KAZALD1 (BioGRID) [PMID 33961781]; KLF16 (IntAct/BioGRID) [PMID 35140242]; L3MBTL1 (IntAct/BioGRID) [PMID 24981860]; LDLRAD1 (BioGRID) [PMID 33961781]; LHX1 (IntAct/BioGRID) [PMID 35140242]; LYPD1 (IntAct/BioGRID) [PMID 28514442, 33961781]; MAD2L2 (IntAct/BioGRID) [PMID 29656893]; MELTF (BioGRID) [PMID 33961781]; MEN1 (BioGRID) [PMID 35850772]; MMP26 (IntAct/BioGRID) [PMID 28514442, 33961781]; MSMB (BioGRID) [PMID 33961781]; NOTCH2 (BioGRID) [PMID 33961781]; NTRK1 (IntAct/BioGRID) [PMID 35384245]; NTRK3 (IntAct/BioGRID) [PMID 35384245]; NUBP1 (BioGRID) [PMID 33961781]; NUBP2 (BioGRID) [PMID 33961781]; OC90 (BioGRID) [PMID 33961781]; OIT3 (BioGRID) [PMID 33961781]; PARP1 (BioGRID) [PMID 34079125].
ZNF146 interacts with PLAUR (BioGRID) [PMID 26186194]; PMEL (IntAct/BioGRID) [PMID 28514442, 33961781]; RNF31 (BioGRID) [PMID 27545878]; RNF4 (BioGRID) [PMID 29180619]; RPSA (BioGRID) [PMID 26186194]; SALL2 (BioGRID) [PMID 33961781]; SCN3B (IntAct/BioGRID) [PMID 28514442, 33961781]; SP1 (IntAct/BioGRID) [PMID 35140242]; SPOCK2 (BioGRID) [PMID 33961781]; SUCLA2 (IntAct/BioGRID) [PMID 28514442, 33961781]; SUCLG2 (IntAct/BioGRID) [PMID 26186194, 28514442, 33961781]; SUZ12 (BioGRID) [PMID 27634302]; TBCD (IntAct/BioGRID) [PMID 27173435]; TERF2IP (HPRD) [PMID 15838871]; TIPRL (BioGRID) [PMID 24981860]; TMEM74 (BioGRID) [PMID 33961781]; TMPRSS11B (BioGRID) [PMID 34709727]; TNFRSF1B (BioGRID) [PMID 33961781]; TOR1AIP2 (IntAct/BioGRID) [PMID 28514442, 33961781]; TUBA1A (IntAct/BioGRID) [PMID 29568061]; TUBB2A (BioGRID) [PMID 26186194]; TUBB2B (BioGRID) [PMID 26186194]; TYRO3 (IntAct/BioGRID) [PMID 35384245]; VSIG4 (BioGRID) [PMID 26186194]; VWCE (IntAct/BioGRID) [PMID 28514442, 33961781].
ZNF146 interacts with YWHAB (IntAct/BioGRID) [PMID 36931259]; YWHAE (IntAct/BioGRID) [PMID 36931259]; YWHAG (IntAct/BioGRID) [PMID 36931259]; YWHAH (IntAct/BioGRID) [PMID 36931259]; YWHAQ (IntAct/BioGRID) [PMID 36931259]; YWHAZ (IntAct/BioGRID) [PMID 36931259]; ZKSCAN1 (BioGRID) [PMID 24981860]; ZNG1A (BioGRID) [PMID 26186194]; ZPBP2 (IntAct/BioGRID) [PMID 26186194, 28514442, 33961781]; ZRANB1 (BioGRID) [PMID 35944360].